ZNF546 (zinc finger protein 546)
Homo sapiens, ChEA3 tissue library, adipose

Content: genes co-expressed with the factor in samples of this tissue

Co-expressed genes (300):
ZNF333, SLX4IP, ZNF652, SYCP3, DCLRE1C, GPATCH2, PGBD4, INTS6, ZBTB20, CDKL1, STK31, RBM41, RSRC1, CCR4, ALG14, CACNA1A, TRIM72, MIA2, PPIL6, RNASEH2B, SLC30A7, LRRC37A, LANCL3, KCNJ3, MMACHC,
ZNF527, CTD-2062F14.2, CELF5, DPP6, PPIAL4G, B3GAT2, MYO15A, SLC60A2P1, CYCSP35, ELAVL3, ZNF66, RPGRIP1, GBP1P1, FGF8, BCDIN3D, PPM1N, EFR3B, ZNF268, ZNF836, PCDHB1, BTBD9, MS4A10, SPATA17, CFAP157, ZNF280B,
ERCC4, ZNF284, AC091493.1, CD3G, HACE1, MARVELD2, VRK3, RP11-43P5.1, SLC25A48, TTC39C, ZNF70, RP11-38O23.4, RAD51C, STRIP2, SPATA4, GDPGP1, FGF18, KCNMB1, CD47, GPR85, RP4-569D19.5, ZNF578, TIAL1, GPR35, MARVELD3,
CDC42SE1, C16orf54, PCSK6, SLC26A4, AFMID, PAK3, UBTFL9, SERAC1, PARD6B, SUZ12P1, EMX2, MIR1915HG, SLITRK5, SDC3, GJD2, GRIN2A, TIMM50, SHISA2, SHOX, LLNLF-187D8.1, ZSWIM1, SULT1A1, CNKSR2, WNT3, GRM3,
ZNF100, SYT12, RP11-628J14.1, RPS3AP46, SLC15A1, FAM76A, VDAC1P8, SCYL3, SAMD12, MIMS1, PIGX, MYO3B, PCNX2, RPS2P45, ZNG1E, HMGN1P14, METTL2A, RIPPLY3, RP11-473P24.2, FAM234B, HNF1B, PRKN, RAD52, KIAA1210, PCDHB9,
RP11-93O17.2, SLC41A2, ZNF688, CELF4, STAG2, ADRB1, KCNMB4, DCUN1D3, WDR36, SCUBE1, TBC1D7, CPNE5, PRRT2, RP11-354K4.1, RP11-334E6.2, KBTBD7, MYOG, DPF3, PIAS2, COA6, ZNF506, CNNM2, ZNF414, BROX, KAT7,
ACVR2B, HDAC9, NHLRC2, TRIM38, MIR9-1HG, ARHGAP44, CDH7, ADNP, SHROOM1, RGS9, SFI1, SENP2, TOX4, NMD3, AC000367.1, ICA1L, U2AF1L4, RP11-350G24.2, RAD54L2, EFCAB11, MPZL3, MTHFD2P1, HAUS5, RP11-217O12.1, DR1,
MAFF, MS4A2, ETFBKMT, DNMT3A, RP11-480O10.2, FBXO21, RIC3, PCDH17, KXD1, CNR2, PLEKHA3, GPR157, CTD-2369P2.10, TMEM144, NTNG1, MEMO1, TRIM59, LRRC4C, ANK3, ZNF286B, PIGR, ZNF570, TNFRSF13C, ASB15, CCNI2,
STXBP4, CPEB1, HSPA1B, WDR31, FANCD2, NUDT6, PTGIR, HINFP, FAM110D, SRSF6, KAT8, TBR1, DNASE1, IFT88, PITX1, GINS4, CEP41, LRRC69, RP5-994D16.11, NCALD, PDGFA, RP11-484L7.1, SYT14, TAS2R3, HEPACAM,
PDE11A, ANKS1B, KCNJ15, PDZD7, MOGAT3, MRPS23, SMIM18, ADH6, RP11-820K3.2, CTSLP2, OTUD4P1, RP11-113I24.1, STPG2, MIXL1, LRRC19, RP11-680E19.1, RP11-567O18.1, ACVR2A, PXMP4, RPL6P2, FAM74A4, BRD7P1, C10orf67, AC140076.1, CEBPZOS,
KCTD9P1, AC005752.10, SKIDA1, AC073055.2, ARL4A, CCNL2P1, CFAP107, RP11-109N23.5, CHST5, SRCIN1, KB-1980E6.2, RP11-451G4.2, NPFFR1, FOXP2, CENPUP2, RP11-694O4.1, MYO9A, OR7E55P, AC138517.6, NEUROD1, RP11-525E9.1, WI2-89927D4.1, OR7E21P, PHF5AP1, RP4-673D20.6,
STK33P1, RP11-349G13.3, CBX1P2, RP11-375N9.2, RP11-179A10.2, AC008686.1, OR7E148P, UBE2V1P9, GJA1P1, OR4F6, RP3-347M6.2, NCAM1, SLC35G3, CH507-42P11.1, DNAJC19P1, THRAP3P1, PRAMEF17, CDIN1, RP11-603J24.7, METTL9, HMGN1P30, GABBR2, MKI67P1, RP3-455H14.1, ABC7-42418200C9.1
